orthodontic
Homo sapiens, Harmonizome dataset GeneRIF Biological Term Annotations

Set type: biological term
Association: gene-biological term associations from literature-supported statements describing functions of genes
Measurement: association by literature curation

Genes (16):
COL4A1, CSF1, CXCL8, EFNB2, HMOX1, IL1A, IL1B, IL4, MMP2, MMP3, MMP9, RLN1, TAC1, TIMP1, VDR, VEGFA
